RORA (RAR related orphan receptor A)
Homo sapiens, ChEA3 tissue library, ovary

Content: genes co-expressed with the factor in samples of this tissue

Co-expressed genes (300):
DIP2C, MOB3A, FAM53B, CCN4, LRP1, CARNS1, RHOH, TSHZ2, AKAP13, LAMA2, SMARCA2, HERC2, C1QTNF1, NEURL1B, ZMIZ1, IL16, FBRS, FOXJ3, NLRC5, RP11-108K14.8, HSPA7, CLEC16A, HNRNPA1P2, PTGER4P3, GOLGA2P1,
TAGAP, KRTAP5-10, PTGER4P2, FOXN3, RP11-323I15.2, PPP1R14BP5, COL8A2, SPACA5B, REXO1L11P, TUBG1P, DEPDC5, RP11-325K19.6, SLCO2B1, ADA2, DNAAF9, ELL, ACAP1, MBD2, RP11-404O13.4, KLF13, RPL7P3, KRTAP12-2, FOXO1, XYLT1, RP5-854E16.2,
CD4, MYOD1, TRANK1, CCDC182, PGA5, STAB1, H6PD, KRT18P7, SNED1, ATP1A2, APLNR, GAK, MAU2, MAN2B2, TNFRSF14, RP11-172C16.4, BECN2, ABLIM2, SIGLEC12, TBC1D10C, NMNAT1P1, C1QC, OR9A3P, FCGR2A, STAT5A,
CSDC2, WDFY4, TYMP, CTD-2587H24.1, SNX29, PTK2B, MEF2C, SLC9A3P3, C7, MARF1, RHOJ, GLRA2, RP11-104H15.12, MN1, TRBV19, ADAMTS2, OR10Q2P, CSF1R, WBP1L, POU5F1P6, CSKMT, HSPG2, PTGDR, RP11-74D3.2, ADCY9,
SDK1, TMEM63A, RASSF4, UBA7, RSPH6A, PDE7B, PARP10, SHANK3, TMEM150C, NCF1C, ESCO1, WIPF1, GIMAP8, RBM14-RBM4, RPA2P3, IP6K3, KMT2D, BTLA, SNCB, ITGB2, IKZF1, MGAT3, TCAF1P1, C1R, KRT8P18,
MYO9B, ZEB2, FGD2, LRCH4, AOC3, ATP9A, CETP, DOCK8, RP11-190G13.4, STIP1P3, TMC8, MLLT6, RPL12P28, RCSD1, FAM166AP7, OR6L1P, FBLN2, ZNF75A, HDAC4, PCDH17, MYO15B, RP1-272E8.2, MEGF6, CCDC88C, IL17REL,
PGAP6, SLC15A3, IGHA1, AEBP1, NRROS, TET3, IGKV1OR2-108, PHOSPHO1, KLHL6, NMNAT1P2, PPARA, RP11-335M9.1, THBS4, ZNF710, RP11-974F13.5, PARM1, SKAP1, VASH1, RNF123, CIITA, LCP2, KANSL1, SSBP2, PACS2, COL15A1,
ARHGEF10L, ITGAL, DHFR2, EP300, RAPGEF1, CYTH4, PCGF3, ISLR, PLXDC2, MCC, ZBTB20, RNPEPL1, CRISPLD2, SLC35E2B, ZSWIM6, EVI2B, CD93, NLRC3, THBS3, CST3, LAPTM5, FIS1, RP3-393P12.1, RP11-160C18.5, ZNF407,
GATA6, AC016739.2, PER3, TRAPPC9, ARHGAP30, IRF8, ASH1L, MTMR3, IGKV1-9, EIF4E2P1, SRCAP, CYBC1, C1RL, CUL9, SRGAP3, MAPK9, DLL1, AC127070.1, ZAP70, HECTD4, PLXNC1, NFYC, SIGLEC1, HEATR9, TNXB,
PLXNB2, DGKA, IGHG3, LLNLF-136C3.1, NKD1, RPS3AP44, SCAND3, MAGI1, TRAC, PLXNA1, PCNX1, AFF1, FCGRT, SLC12A7, AKNA, CREBBP, WDR74, IMPDH1P10, APOL6, AC027682.1, BGN, JAK3, PLVAP, OBSCN, RGL1,
LAMB2, AHDC1, TAFA5, ACSS1, RASA4, KCNH3, MXD4, PECAM1, UVSSA, ITPR2, HHIPL1, AC079753.4, KIF13B, LDLRAD4, CLEC4GP1, ZZEF1, TRBV18, SETD1B, TNS1, SH3TC1, SPON2, TP53I11, SEPHS1P6, THBS2, CYBB,
RAB43, PPP2R2D, ALOX5, UNC5B, ELN, SUN2, ITGA4, SAMD11P1, PSD4, PRDM15, LRP5, LGALS9, PARVG, CEP128, TMEM176B, D2HGDH, MAN2C1, CTC1, GSAP, IGF2, INSR, ABTB1, CACNA1C, TMEM127, MAP4K1
